Organism: Rattus norvegicus
Source: Rat Genome Database, Mammalian Phenotype annotations

Genes whose perturbation gives this phenotype (1):
- Kcnk3 (potassium two pore domain channel subfamily K member 3): PMID:31347976

Phenotype: increased pulmonary vascular resistance
greater than the normal force opposing blood flow in the lung blood vessels
Identifier: MP:0003034
Parent terms: is a abnormal pulmonary vascular resistance
